inositol hexakisphosphate 6-kinase activity
Canis lupus familiaris, Gene Ontology annotations

Catalysis of the reaction: ATP + 1D-myo-inositol hexakisphosphate = ADP + 6-diphospho-1D-myo-inositol (1,2,3,4,5)pentakisphosphate.

Identifier: GO:0000831
Parent terms: is a inositol hexakisphosphate kinase activity
Aspect: molecular function
Evidence codes: IEA electronic annotation

Genes annotated directly (1):
- IP6K3 (inositol hexakisphosphate kinase 3): enables, IEA
